Gene set: Cancer Stem Cell Pancreas Human
Species: Homo sapiens
Database: Enrichr library CellMarker 2024
Set type: marker genes of a cell type
Resource: http://bio-bigdata.hrbmu.edu.cn/CellMarker/

Genes (12):
- CD9 (CD9 molecule)
- PAK4 (p21 (RAC1) activated kinase 4)
- NOTCH2 (notch receptor 2)
- LGR5 (leucine rich repeat containing G protein-coupled receptor 5)
- FLOT2 (flotillin 2)
- CD24 (CD24 molecule)
- NANOG (Nanog homeobox)
- CD44 (CD44 molecule (IN blood group))
- THY1 (Thy-1 cell surface antigen)
- PROM1 (prominin 1)
- RNMT (RNA guanine-7 methyltransferase)
- DCLK1 (doublecortin like kinase 1)
